Organism: Homo sapiens
Source: Harmonizome dataset GO Biological Process Annotations 2023
Set type: biological process
Association: gene-biological process associations from curated gene annotations
Measurement: association by literature curation

Genes (11):
ANXA1 ATP9A IL1RAPL1 PRKN RAB33B RAB7A SMCR8 SNCA STXBP6 VPS4B WDR41

Gene list: negative regulation of exocytosis
Any process that stops, prevents, or reduces the frequency, rate or extent of exocytosis. (Gene Ontology, GO_0045920)
Link: http://amigo.geneontology.org/amigo/term/GO_0045920
